Compound: Picrotoxinum
Species: Homo sapiens
Database: DSigDB
Evidence: text mining of abstracts

Genes named with it (54):
- CASP3 (caspase 3): PMID 20364847, 20385210, 22276851, 22454691, 22266984, 23348995
- HTR4 (5-hydroxytryptamine receptor 4): PMID 24516875, 23524167, 23524167, 20939929, 23603526, 24505997
- LDHA (lactate dehydrogenase A): PMID 24287609, 20652855, 23665449, 24105026, 21985233, 24154851
- CYP2B6 (cytochrome P450 family 2 subfamily B member 6): PMID 24206617, 23084943, 21115006, 22104293, 21229242, 21184059
- IRF6 (interferon regulatory factor 6): PMID 21412699, 21428716, 21296061, 20233108, 23899690, 22748804
- ACHE (acetylcholinesterase (Yt blood group)): PMID 23023564, 23529129, 22524989, 22348922, 22096324, 20713133
- CDT1 (chromatin licensing and DNA replication factor 1): PMID 21031633, 20628935, 21856049, 21953821, 21484672, 21484672
- NFKB1 (nuclear factor kappa B subunit 1): PMID 20189206, 19879381, 20175984, 19956905, 20354259, 20353767
- RNASEH2A (ribonuclease H2 subunit A): PMID 22776414, 22940184, 23588209, 24989009, 21771629, 20353767
- CASP8 (caspase 8): PMID 24250644, 20346922, 22147197, 19956887, 19956887, 24476219
- CBX8 (chromobox 8): PMID 22694737, 22694737, 22234409, 24296312, 21421237, 23659452
- CDK2 (cyclin dependent kinase 2): PMID 21829151, 21524699, 22422660, 22185819, 22366652, 21421237
- SLC7A1 (solute carrier family 7 member 1): PMID 21452601, 20957501, 20361947, 22056341, 23830117, 23801192
- GYPE (glycophorin E (MNS blood group)): PMID 20091767, 21388533, 21388533, 22330799, 22330799, 24282652
- TP53 (tumor protein p53): PMID 20346922, 22454691, 21524699, 22532019, 22147197, 24694607
- RHO (rhodopsin): PMID 20213429, 22890705, 22970298, 23045337, 23392926, 20804625
- HMOX1 (heme oxygenase 1): PMID 24817581, 21367956, 21367956, 20938215, 22748804, 23297002
- CHUK (component of inhibitor of nuclear factor kappa B kinase complex): PMID 24356300, 23035900, 20175984, 21165548, 20354259
- IL6 (interleukin 6): PMID 24444902, 23727776, 24934680, 22359368, 22607357, 22122827
- STAT3 (signal transducer and activator of transcription 3): PMID 24023312, 22122827, 24095958, 24095958, 22939972, 22939972
- CDKN2A (cyclin dependent kinase inhibitor 2A): PMID 19924416, 22346763, 20138136, 22552638, 23993622
- ABCA1 (ATP binding cassette subfamily A member 1): PMID 21423297, 22424975, 22976170, 23394457, 24989009, 21771629
- SLC25A20 (solute carrier family 25 member 20): PMID 20004675, 21887845, 24971996, 20734201, 23866408, 23866408
- INS (insulin): PMID 22798708, 20211156, 22031825, 22031825, 21413021
- FES (FES proto-oncogene, tyrosine kinase): PMID 24422386, 20222761, 19954434, 19954434, 20560115, 21148687
- POLD4 (DNA polymerase delta 4, accessory subunit): PMID 19924416, 22293298, 22976170, 20727953, 21524699, 24989009
- CYGB (cytoglobin): PMID 24530525, 22151149, 22223101, 21287405, 21184059, 21515683
- CASP9 (caspase 9): PMID 20362422, 22266984, 21910054, 23657090, 22532019, 22422660
- ACKR5 (atypical chemokine receptor 5): PMID 24356300, 24356300, 22326488, 24152676, 24152676
- EPHB2 (EPH receptor B2): PMID 20713377, 22976170, 22031825, 21524699, 24486434, 21771629
- TAOK1 (TAO kinase 1): PMID 21423297, 24356300, 19879381, 20175984, 22155740, 21165548
- CA3 (carbonic anhydrase 3): PMID 22432890, 23866408, 21524663, 24115249, 20403414
- TNF (tumor necrosis factor): PMID 22850207, 23997800, 21669270, 22155740, 21165548, 22748804
- ROS1 (ROS proto-oncogene 1, receptor tyrosine kinase): PMID 23861697, 22454691, 23348995, 23394457, 21945308, 22147197
- C12orf57 (chromosome 12 open reading frame 57): PMID 22782617, 20163893, 20095558, 22397618, 23860319
- MAPK3 (mitogen-activated protein kinase 3): PMID 21423297, 21963454, 23565705, 20727953, 23419897, 23419897
- POMC (proopiomelanocortin): PMID 24809278, 21056090, 21907299, 22613635, 20536237, 24505399
- BCL2 (BCL2 apoptosis regulator): PMID 20364847, 21829151, 24250644, 20346922, 23348995, 22581380
- NFKB2 (nuclear factor kappa B subunit 2): PMID 20515684, 23232059, 21289336, 19879381, 20175984, 19956905
- ISYNA1 (inositol-3-phosphate synthase 1): PMID 21423297, 22607357, 20233108, 22940184, 21771629, 20353767
- SLC6A3 (solute carrier family 6 member 3): PMID 20105180, 21430044, 23447601, 20734201, 22885072, 22083597
- CYCS (cytochrome c, somatic): PMID 20364847, 21603970, 23714725, 23394457, 20232365, 21910054
- RNF217-AS1 (RNF217 antisense RNA 1): PMID 22608514, 24165182, 23875764, 23741445, 21986841, 21515683
- LCN1 (lipocalin 1): PMID 22201620, 22908553, 22484123, 20457245, 21505007
- ALOX5 (arachidonate 5-lipoxygenase): PMID 24729578, 24729578, 23212643, 23212643, 24090994, 22717234
- CCNB1 (cyclin B1): PMID 24424734, 23053663, 22147197, 23441067, 21624128, 23799090
- CROT (carnitine O-octanoyltransferase): PMID 23162911, 22905110, 24112147, 21115006, 23741445, 20043174
- NSG1 (neuronal vesicle trafficking associated 1): PMID 23695581, 22454691, 21524699, 21421237, 24098753, 21924548
- CBL (Cbl proto-oncogene): PMID 21963454, 21195133, 22424975, 22424975, 22422660
- AURKB (aurora kinase B): PMID 23045337, 22293298, 23565705, 24479418, 24479418, 23728367
- MPO (myeloperoxidase): PMID 24112636, 21575698, 21505007, 22155740, 23313393, 21924353
- DDR2 (discoidin domain receptor tyrosine kinase 2): PMID 21815408, 20969942, 24222327, 22679369, 24505399, 24486434
- CDK1 (cyclin dependent kinase 1): PMID 22532019, 23053663, 22147197, 21624128, 23799090, 23160341
- PARP2 (poly(ADP-ribose) polymerase 2): PMID 23348995, 24095958, 22422660, 22147197, 21192922, 21924548
